Organism: Xenopus tropicalis
Source: Gene Ontology annotations
Aspect: biological process
Evidence codes: IBA biological aspect of ancestor; IEA electronic annotation; IMP mutant phenotype; ISS sequence or structural similarity

Genes annotated directly (7):
- osr1 (odd-skipped related transcription factor 1): acts upstream of or within, IMP PMID:17011543; IEA | involved in, IBA
- sox7 (SRY-box 7): acts upstream of or within, IMP PMID:18472403
- zmym2 (zinc finger MYM-type containing 2): acts upstream of or within, IMP (part of regulation of pronephric nephron tubule development) PMID:32891193
- dnajc15 (DnaJ heat shock protein family (Hsp40) member C15): acts upstream of or within, IMP PMID:18472403
- triap1 (TP53 regulated inhibitor of apoptosis 1): acts upstream of or within, IMP PMID:18472403
- osr2 (odd-skipped related transcription factor 2): acts upstream of or within, IEA | involved in, IBA
- cpeb3 (cytoplasmic polyadenylation element binding protein 3): acts upstream of or within, IMP PMID:18472403

Genes annotated directly: acts upstream of or within, ISS (8):
- cirbp (cold inducible RNA binding protein)
- foxc1 (forkhead box C1)
- hey1 (hes related family bHLH transcription factor with YRPW motif 1)
- irx3 (iroquois homeobox 3)
- ndrg1 (N-myc downstream regulated 1)
- wnt11 (Wnt family member 11)
- wt1 (WT1 transcription factor)
- zfp36l2 (ZFP36 ring finger protein-like 2)

Further genes annotated to more specific terms (2):
mecr, irx1

GO term: pronephros development
The process whose specific outcome is the progression of the pronephros over time, from its formation to the mature structure. In mammals, the pronephros is the first of the three embryonic kidneys to be established and exists only transiently. In lower vertebrates such as fish and amphibia, the pronephros is the fully functional embryonic kidney and is indispensable for larval life.
Identifier: GO:0048793
Synonyms: pronephric kidney development
Parent terms: is a kidney development
Child terms with annotated genes: pronephric nephron development (3); glomus development (2); pronephros morphogenesis (1)
